Organism: Mus musculus (genes given as human orthologs)
Source: Harmonizome dataset Allen Brain Atlas Adult Mouse Brain Tissue Gene Expression Profiles
Set type: tissue
Association: gene-tissue associations by differential expression of gene across tissues
Measurement: gene expression by in situ hybridization

High expression (234):
CXCL2, PCNP, EXD1, ABHD15, INVS, SLC16A3, PHAF1, SLX4IP, C1orf185, C15orf40, MMP27, ZNF182, TEX36, FAAP24, NT5C2, ZNF711, PARP10, RCE1, CD300C, GIMAP6, NR2E3, RHOH, DUS2, CD36, NEK3,
SPATA46, PARP14, BNC2, PRKAG3, ITIH4, STK33, IL24, WRN, EFCAB9, ANGPTL4, PFN4, HK3, COMMD1, NBR1, NID1, MBD5, MMP10, SLC6A4, RPS27L, PIGN, RPE65, OR13D1, CFAP119, NINJ2, BMP2,
CATSPERG, DCAF6, BFSP1, SYCP1, MYO1F, PCID2, FAM89A, TPRG1L, CUBN, LY6G6D, FOXD1, IL2RA, SNX4, GPR15, ITM2A, WNT3A, CXCR5, MAPT, PDCD2L, CHAT, HP, PLCH1, TMEM240, PAX5, CGAS,
CD83, ZNF580, POP7, MICB, CFI, USP18, AQP8, SHBG, OTUD6A, GPC5, MGAT4C, NEMP2, ADAMTS7, PLCXD3, APOC4, PCDHB16, LIPM, MFNG, GATA6, TTC21B, AWAT2, CTSE, PROS1, SLC6A12, TIRAP,
ART1, LRRC43, TMEM154, GCH1, MRO, RAB3GAP1, SLC6A20, COL1A1, ADGRF3, LIMS2, IFI16, KCNMB2, PLD4, SCGB3A2, SYNJ1, PDE3B, GDF2, C1orf52, SPIN4, LYG1, PCCA, LRRC69, DOCK5, VSTM4, NPFF,
C5orf46, KLRD1, DNAH8, ZFP36, MEGF6, RLIG1, LCP2, XPO6, UNC45B, ARSI, CYTH4, ACKR5, NRL, SLC16A9, RBM6, BCAS1, CLPSL2, DDC, COXFA4L3, DRAP1, PPA2, CLDN7, EFEMP1, PAFAH1B3, LRMDA,
SERPINB7, SPMIP5, FAM180A, RTL4, CDC7, RIPOR3, SLC26A11, BLOC1S4, MPL, SPG7, CCDC121, VPS51, CYSRT1, ICMT, GATAD2A, KCNK6, PTH2R, CFL2, SLC38A11, MED1, COL4A2, HSF5, NID2, BMP5, ZNF329,
DPY19L4, CLU, ZNF174, HYCC2, NPHS2, UPP1, GGCT, MYL9, NINL, GTPBP4, MYBPH, RPP40, PJVK, PATJ, SLC30A1, WDSUB1, ZNF35, CLEC11A, GRPEL2, VSIG10L, SEMA3D, UGDH, RNASE12, RHAG, AZI2,
RASIP1, VPS33B, TLL1, RXRB, CD3D, IGHMBP2, HPSE, CMTM2, STMND1, UPK1A, OR1M1, CNOT6, DIAPH3, AP1M2, MAD2L1BP, NXT2, GATA4, KIF4A, STOML3, TSPYL4, GRXCR1, ITIH2, NUDT17, CFAP74, CKMT2,
SPX, MAST2, ZC3H7B, PCDHAC1, SEMA3F, SH2D1A, CENPU, RND1, PASK

Low expression (308):
DYDC1, GCNT1, STRC, HOXB3, LILRB3, P2RY6, NR2C2AP, BLVRB, KLHL15, IL6, MATN2, PHF21B, OR1S1, PGGT1B, CXCR1, INS, TMEM247, MRGPRX3, TRPM5, FAM162B, ARHGAP10, PCIF1, UCP2, NUF2, AQP1,
ACMSD, CDKN2AIP, CFTR, OR9Q1, C1orf74, LOC100129924, INHBE, HDAC9, CDC20, TBX6, HOXD13, TAS2R41, LRRD1, CCDC38, NOTUM, NEURL1B, RABGAP1L, DNAAF19, PRKAB1, WNT3, CHMP2B, ALKBH1, SLFNL1, COMMD2, BSX,
DNAJC16, OTULINL, MCTS1, SHPK, THEMIS, FOXS1, PCDH9, QRFP, E2F7, OSM, FYB2, HBP1, LENEP, ZP3, CLN6, ADAMTS18, SEPTIN1, CCR4, IL36A, KIF26A, FREM1, CFAP300, CCDC122, CASS4, PLSCR4,
FCGBP, STK3, ACER1, GALNT7, NMT2, LOC100130301, PSMD8, GPR61, DNAJC3, GPR62, UBA7, SLC7A7, PLA2G2F, ZKSCAN5, LIPN, ZSCAN10, MIER2, MGAT4A, TINAG, CLCA4, KCTD6, DZIP1L, IFNK, AIF1, UTP25,
CXorf65, OR4K1, NUDT7, L3HYPDH, USP16, STAG2, TSSK4, MNX1, AKNAD1, COLEC10, EYA4, SPMIP8, ALPK2, MIA2, MFRP, AIF1L, OR2C1, BPIFA2, ZBTB35, CYP2U1, CSNK1G3, THNSL2, USP43, ATF1, DAZ2,
GPR152, FAM229B, PKP1, INMT, APOB, RBMX2, ASIC5, ERI1, ZNF208, PYROXD2, HIVEP3, PGLYRP3, ZNF274, C14orf180, MSH4, PCDH8, C9orf85, WDR76, ACOT9, WNT7B, RDH5, RALA, CTBS, TEX261, ACOT1,
C20orf173, SMIM7, FAM117A, CDC14A, SLC10A1, LY6G5B, PTGER4, BMP1, NUDT22, ADAMTS6, HOXB8, OR56A4, ARV1, ADGRF5, TAF12, DPY19L2, FDXR, FOXK1, CCDC178, KCNMB4, DDX3Y, FOXG1, PPFIA2, ELOVL7, SYK,
PKHD1, UNC119B, ZNF446, GCFC2, MTO1, APEX2, LAD1, C19orf67, CEBPE, MYL12B, DMRTA1, EPS8L1, ARMCX5, ASTE1, MAGEB1, VN1R4, ACVR1C, UMOD, MREG, CPLANE2, CMPK1, PRSS38, LRP2, TYW5, ATP23,
ACBD7, HARS2, IRF1, SLC22A16, ADGRF2P, C1orf53, TECTA, HES1, ABHD12B, C4orf51, NAB2, RPL7L1, CCL3L3, MCM4, ABHD17C, TENT4B, AP1AR, IFT140, BIRC5, SLC24A5, GALNT4, YTHDC1, KCNG2, VPS13C, HOMER3,
GRIK4, IL6R, ADORA1, COL6A6, HMCN1, DHDH, ARL15, DMBT1, SPATA25, ART4, CLEC10A, TGFBR2, APOM, ZNF260, PGBDF, NANS, PREX1, TRIP13, SULT1C2, STPG3, SLC31A1, DYNLT2B, RAC2, PCDHB5, MSH5,
ASB2, DLGAP3, ZBTB22, NUDT13, TMEM168, RNF223, GPSM3, NFAM1, TMTC1, CCDC185, TYRP1, LRIT1, EAF2, BRME1, PKN2, SPN, RGS20, ACAP2, PFAS, CFAP251, ELL2, SERPINB2, ADGRG4, ADAMTS1, DDAH2,
PRLHR, ICAM1, PHF8, FGF17, NT5DC2, SEC31B, MOV10L1, WFDC5, PON3, GTF3A, ADGRF1, TMPRSS11A, ZFX, ASB12, PPIG, BPIFB1, KLHL40, ETFDH, PI4K2B, STAT4, TCTN2, AADACL4, DNASE1, ZC3H8, CALHM4,
NHLRC3, LIMD1, DERL2, OTOA, NFE2L2, CHRNB1, MALSU1, ZNF729

Set: mantle zone of m2Lim
